Organism: Bos taurus
Source: Gene Ontology annotations
Aspect: molecular function
Evidence codes: EXP inferred from experiment; IEA electronic annotation; ISS sequence or structural similarity

Genes annotated directly (4):
- B4GALT1 (beta-1,4-galactosyltransferase 1): enables, EXP PMID:9405390; IEA; ISS
- B4GALT2 (beta-1,4-galactosyltransferase 2): enables, IEA
- B4GALT3 (beta-1,4-galactosyltransferase 3): enables, IEA; ISS
- B4GALT4 (beta-1,4-galactosyltransferase 4): enables, IEA

GO term: N-acetyllactosamine synthase activity
Catalysis of the reaction: UDP-galactose + N-acetyl-D-glucosamine = UDP + N-acetyllactosamine.
Identifier: GO:0003945
Synonyms: UDP-galactose:N-acetyl-D-glucosamine 4-beta-D-galactosyltransferase activity
Parent terms: is a UDP-galactosyltransferase activity
